MP_ABNORMAL_METALLOPHILIC_MACROPHAGE_MORPHOLOGY
Mus musculus, MSigDB 2026.2.Mm, Mammalian Phenotype Ontology

any structural anomaly of the macrophage cells that surround the white pulp of the spleen, adjacent to the marginal sinus

Exact source: MP:0008241

Members (7):
Dock11, Nfkb2, Aire, Ighm, Bcl3, Nkx2-3, Tnf
